# negative regulation of transcription initiation by RNA polymerase II

Organism: Gallus gallus
Source: Gene Ontology annotations
Aspect: biological process
Evidence codes: IEA electronic annotation

Any process that decreases the rate, frequency or extent of a process involved in starting transcription from an RNA polymerase II promoter.

Genes annotated directly (2):
- MYC (v-myc avian myelocytomatosis viral oncogene homolog): involved in, IEA
- ZNF451 (zinc finger protein 451): involved in, IEA

Further genes annotated to more specific terms (1):
THRA

Identifier: GO:0060633
Synonyms: negative regulation of transcription initiation from RNA polymerase II promoter
Parent terms: is a negative regulation of transcription by RNA polymerase II; is a regulation of transcription initiation by RNA polymerase II; is a negative regulation of DNA-templated transcription initiation
Regulates: negatively regulates transcription initiation at RNA polymerase II promoter
Child terms with annotated genes: negative regulation of RNA polymerase II transcription preinitiation complex assembly (1)
